PMC9860384-mmc2.xlsx-Table S4-Table S4 2016 VCF Shared Variants Related To The Results TBX1
Homo sapiens, Enrichr library Rummagene transcription factors

Study: PMC9860384
Set type: gene sets mined from supplementary tables of open-access papers
Resource: https://rummagene.com/

Genes (23):
- OR10A6 (olfactory receptor family 10 subfamily A member 6 (gene/pseudogene))
- OR10G3 (olfactory receptor family 10 subfamily G member 3)
- OR1A1 (olfactory receptor family 1 subfamily A member 1)
- OR1A2 (olfactory receptor family 1 subfamily A member 2)
- OR1C1 (olfactory receptor family 1 subfamily C member 1)
- OR2A25 (olfactory receptor family 2 subfamily A member 25)
- OR2B11 (olfactory receptor family 2 subfamily B member 11)
- OR2C1 (olfactory receptor family 2 subfamily C member 1)
- OR2J1 (olfactory receptor family 2 subfamily J member 1)
- OR2J2 (olfactory receptor family 2 subfamily J member 2)
- OR2J3 (olfactory receptor family 2 subfamily J member 3)
- OR2W1 (olfactory receptor family 2 subfamily W member 1)
- OR4E2 (olfactory receptor family 4 subfamily E member 2)
- OR51E1 (olfactory receptor family 51 subfamily E member 1)
- OR51E2 (olfactory receptor family 51 subfamily E member 2)
- OR5A1 (olfactory receptor family 5 subfamily A member 1)
- OR5AN1 (olfactory receptor family 5 subfamily AN member 1)
- OR5P3 (olfactory receptor family 5 subfamily P member 3)
- OR6P1 (olfactory receptor family 6 subfamily P member 1)
- OR7C1 (olfactory receptor family 7 subfamily C member 1)
- OR7C2 (olfactory receptor family 7 subfamily C member 2)
- OR8D1 (olfactory receptor family 8 subfamily D member 1)
- OR8K3 (olfactory receptor family 8 subfamily K member 3 (gene/pseudogene))
